# growth factor receptor binding (GO:0070851)

Organism: Rattus norvegicus
Source: miEAA, GO Annotations indirect mature

microRNAs (1):
- rno-miR-195-5p
